GO term: xanthine oxidase activity
Species: Gallus gallus
Database: Gene Ontology annotations
Description: Catalysis of the reaction: xanthine + H2O + O2 = urate + H2O2.
Identifier: GO:0004855
Parent terms: is a oxidoreductase activity, acting on CH or CH2 groups, oxygen as acceptor
Aspect: molecular function
Evidence codes: IEA electronic annotation; ISS sequence or structural similarity

Genes annotated directly (1):
- XDH (xanthine dehydrogenase): enables, IEA; ISS
